microRNA set: NONHSAG020543
Species: Homo sapiens
Database: miEAA, NPInter precursor

microRNAs (1):
hsa-mir-24-1
